Transcription factor: ZNF697 (zinc finger protein 697)
Species: Homo sapiens
Database: ChEA3 tissue library, lymphatic
Content: genes co-expressed with the factor in samples of this tissue

Co-expressed genes (300):
WWC2, ARHGAP29, LAMA4, NECTIN3, YES1, THBS1, PPFIBP1, PTPN14, TXNDC5, ACVRL1, ZNF112, ARHGEF28, DOCK4, ITGA2, GNG12, CTNNA1, ARRB1, FZD4, APLP2, SH3BGRL2, PTGFRN, ZFYVE9, COL4A1, CRIM1, AFAP1L1,
PCDHGB4, TBC1D8, PHACTR2, SCN5A, TMTC3, SHE, FRMD6, GNG11, JAG1, AGPS, PAPSS2, MRC1, NFIB, TFPI, ENTPD7, MYH10, GNS, CDC42BPA, NRP2, TIE1, LAMB1, EPHB4, LAMC1, CTNND1, TMEFF1,
MEX3D, NALCN, RAI14, HEY1, SMIM13, DPY19L1, PIEZO2, RPS6KA2, PLK2, PXDN, MOV10L1, SH3TC2, FLNB, AFAP1, APP, MAGT1, GJD3, SPHK1, P4HA3, PECAM1, PAFAH1B2, HSD3BP5, PLSCR4, CTDSPL, RBM17P2,
ATL3, CYP2AC1P, ICMT, PLS3, SLC35E4, CDH5, CLEC14A, AKAP12, BACE2, BCAT1, LRRC8A, DNASE1L1, IL6ST, TM4SF18, KCNIP1, KBTBD11, GJA1, ST6GALNAC3, SEMA3A, MCFD2, CTNNB1, BMP6, TSPAN9, GCOM1, TAL1,
TBC1D12, KLHL4, COL4A2, FZD9, TEK, DLL4, JCAD, ANXA2, ATF6, TNPO1, RNF217, GALNT1, TBC1D16, RNF152, AKR1E2, AJUBA, MMRN1, SLC5A4, ZNF521, HSPD1P16, ARHGEF12, PSORS1C1, ANGPT2, FLT4, PRXL2A,
CYP51A1P3, FSCN1, MYCT1, S100A16, ZNRF2P1, NCKAP1, B3GLCT, CYP26C1, ATP9A, HSPG2, SPTBN1, GNAT3, MYLK2, RELL1, CTD-2372A4.1, TJP1, NYAP1, PAWR, CRK, CTTN, PALD1, ARHGAP21, GALNT18, SASH1, NOX4,
FLRT2, DOCK9, PTK2, PDP1, PTPRE, TIPE3, SEC23A, ELAPOR2, MID1, PAQR3, RP11-162P23.2, TSPAN5, LRCH2, RAPGEF2, TRPC6, NXN, KCTD12, GPR161, TM4SF1, ZNF792, ATP6V1A, ZYG11B, CAMSAP2, MYO10, THSD7A,
MARCKS, IPO11, WWTR1, LIMS1, PURG, RP11-115L11.1, TLL1, MPDZ, ALDH1A1, RP11-21G15.1, MYO1C, RPL12P24, CNN3, WFS1, RBMS2, DAB2, MID2, ITGB3, PROX1, DDAH1, FJX1, TMX2P1, EFEMP1, CAVIN1, CPD,
SPTAN1, HES2, EFNA5, ECPAS, RP11-9G10.1, RP11-178C3.8, RP11-43P8.2, NID2, HDLBP, EPHB2, SNRPBP1, EXOC6, TLR4, TUBB6, VANGL1, CNTNAP3, MSANTD3, IGKV1OR-2, CLTC, AC018696.1, FAT4, GXYLT1P3, ANKRD50, ITGB1, AC073109.2,
WASF3, BOK, CCDC71L, NID1, MYO1D, FAM171A2, PCDHGA11, BTBD10, PODXL, CYP51A1, CFAP58, ARSJ, BMPR2, MYOF, LIMS3, TSPAN12, BCL6B, KDR, NHSL1, RP11-15J10.8, QKI, RGS3, PLXNA2, ADRB1, KCTD8,
MEGF10, AK5, KCTD20, CRISP2, USP13, ENKUR, LRP6, CALU, KIF1B, F2RL1, ZFHX4, FGD5, RELN, RASSF8, EHD4, SULT1C4, GNA11, AC003080.4, PPM1F, PRSS23, HTR1B, PGM2L1, VWF, RP11-490D19.8, ANO10,
MAGI1, RIN2, FBXO39, AC090094.1, PTTG1IP, RP11-365D23.4, RP11-861L17.2, MPZL1, CD59, PKHD1L1, PIR, CADPS2, RP11-280O24.3, ASAP2, ZC3H12C, UACA, CDH13, PLA2R1, RPL35AP22, GAPDHP33, NRARP, CARD6, CORO1C, ARHGEF17, SLC2A12
